Organism: Homo sapiens
Source: TFLink, small-scale evidence

Targets (1):
- TBP (TATA-box binding protein): chromatin immunoprecipitation assay, inferred by curator [GTRD, TRRUST]; PMID 15509807, 29087512, 27924024

Transcription factor: DRAP1 (DR1 associated protein 1)
